# ULK3 (unc-51 like kinase 3)

Organism: Homo sapiens
Source: KEA3, HIPPIE library
Content: binding partners from HIPPIE

Interacting proteins (9):
- CDC37 (cell division cycle 37, HSP90 cochaperone)
- NXF1 (nuclear RNA export factor 1)
- BCAN (brevican)
- GOLGB1 (golgin B1)
- FKBP5 (FKBP prolyl isomerase 5)
- SINHCAF (SIN3-HDAC complex associated factor)
- CLTA (clathrin light chain A)
- AIP (AHR interacting HSP90 co-chaperone)
- WDR82 (WD repeat domain 82)
